Organism: Mus musculus
Source: MSigDB 2026.2.Mm, GO biological process

Members (211):
a, Abca1, Adcy1, Adcy2, Adcy3, Adcy4, Adcy5, Adcy6, Adcy7, Adcy8, Adcy9, Adcyap1, Adcyap1r1, Adgrd1, Adgrf1, Adgrf2, Adgrf3, Adgrf4, Adgrf5, Adgrg2, Adgrg4, Adgrg5, Adgrg6, Adgrl3, Adissp,
Adm, Adm2, Adora2a, Adora2b, Adra1a, Adra1b, Adra1d, Adra2a, Adrb1, Adrb2, Adrb3, Agrp, Agt, Aplp1, App, Arrdc3, Atp2b4, Avp, Avpr2, Calca, Calcb, Calcr, Calcrl, Casr, Cnr1,
Cnr2, Crhr1, Crhr2, Crtc3, Cxcl10, Cxcl9, Cxcr3, Dgkq, Drd1, Drd3, Drd5, Fbn1, Ffar4, Fshr, Gal, Galr1, Galr2, Gcg, Gcgr, Ghrh, Ghrhr, Gip, Gipr, Glp1r, Gm45837,
Gm527, Gna13, Gnai2, Gnal, Gnaq, Gnas, Gpbar1, Gper1, Gpha2, Gphb5, Gpr101, Gpr119, Gpr12, Gpr157, Gpr161, Gpr174, Gpr18, Gpr26, Gpr3, Gpr4, Gpr6, Gpr61, Gpr62, Gpr65, Gpr68,
Gprc6a, Grk2, Grk5, Gsk3a, Htr4, Htr5a, Htr6, Htr7, Iapp, Lhcgr, Lpar1, Lpar2, Lpar3, Mas1, Mc1r, Mc2r, Mc3r, Mc4r, Mc5r, Mgrn1, Mrap, Mrap2, Mrgpra1, Mrgpra2a, Mrgpra2b,
Mrgpra3, Mrgpra4, Mrgpra6, Mrgpra9, Mrgprb4, Mrgprb8, Mrgprd, Mrgpre, Mrgprg, Mrgprx1, Mrgprx2, Nherf1, Nos1, Nrxn1, Opn4, Oprl1, Oprm1, Or1a1, Or1a1b, Or4m1, Or51e2, Or6a2, Pde10a, Pde3a, Pde4a,
Pde4b, Pde4d, Pf4, Plcb3, Pln, Pomc, Prkaca, Prkacb, Prkar1a, Prkar1b, Prkar2a, Prkar2b, Prkx, Ptger1, Ptger2, Ptger3, Ptger4, Ptgfr, Ptgir, Pth, Pth1r, Pthlh, Rack1, Ramp1, Ramp2,
Ramp3, Rap1a, Rap1b, Rapgef2, Rapgef4, Rit2, Rxfp1, Rxfp2, S1pr1, S1pr2, S1pr3, S1pr4, S1pr5, Sct, Sctr, Sstr4, Taar1, Taar5, Taar6, Taar7d, Taar9, Tac1, Tac2, Tacr1, Tacr2,
Tacr3, Tbxa2r, Tcp11, Tmem116, Trh, Tshr, Ucn2, Ucn3, Vip, Vipr1, Vipr2

Gene set: GOBP_ADENYLATE_CYCLASE_ACTIVATING_G_PROTEIN_COUPLED_RECEPTOR_SIGNALING_PATHWAY
adenylate cyclase-activating G protein-coupled receptor signaling pathway
Exact source: GO:0007189
